# regulation of platelet aggregation

Organism: Homo sapiens
Source: Harmonizome dataset GO Biological Process Annotations 2025
Set type: biological process
Association: gene-biological process associations from curated gene annotations
Measurement: association by literature curation

Any process that modulates the rate, frequency or extent of platelet aggregation. Platelet aggregation is the adhesion of one platelet to one or more other platelets via adhesion molecules. (Gene Ontology, GO_0090330)

Genes (27):
- PRKCA (protein kinase C alpha)
- PRKG1 (protein kinase cGMP-dependent 1)
- PDPN (podoplanin)
- CTSG (cathepsin G)
- SYK (spleen associated tyrosine kinase)
- CD9 (CD9 molecule)
- SERPINE2 (serpin family E member 2)
- EMILIN2 (elastin microfibril interfacer 2)
- IL6ST (interleukin 6 cytokine family signal transducer)
- MFSD2B (MFSD2 lysolipid transporter B, sphingolipid)
- TMX1 (thioredoxin related transmembrane protein 1)
- ALOX12 (arachidonate 12-lipoxygenase, 12S type)
- CEACAM1 (CEA cell adhesion molecule 1)
- EMILIN1 (elastin microfibril interfacer 1)
- PRKCD (protein kinase C delta)
- CELA2A (chymotrypsin like elastase 2A)
- IL6 (interleukin 6)
- JAK2 (Janus kinase 2)
- PRKCQ (protein kinase C theta)
- C1QTNF1 (C1q and TNF related 1)
- ADAMTS18 (ADAM metallopeptidase with thrombospondin type 1 motif 18)
- MMRN1 (multimerin 1)
- SH2B3 (SH2B adaptor protein 3)
- GP6 (glycoprotein VI platelet)
- LYN (LYN proto-oncogene, Src family tyrosine kinase)
- F11R (F11 receptor)
- IL6R (interleukin 6 receptor)

Link: http://amigo.geneontology.org/amigo/term/GO:0090330
